GO0090002 establishment of protein localization in plasma membrane
Mus musculus, miEAA, miRWalk GO mature

microRNAs (1):
mmu-miR-181a-5p
